Organism: Mus musculus
Source: Mouse Genome Informatics, Mammalian Phenotype annotations of single-gene genotypes

Genes whose perturbation gives this phenotype (6):
- Tdo2 (tryptophan 2,3-dioxygenase): Tdo2<tm1Tnak>/Tdo2<tm1Tnak> PMID:19323847
- Cltrn (collectrin, amino acid transport regulator): Cltrn<tm1Thu>/Y PMID:16985211
- Gnmt (glycine N-methyltransferase): Gnmt<tm1Ymac>/Gnmt<tm1Ymac> PMID:17937387
- Mtr (5-methyltetrahydrofolate-homocysteine methyltransferase): Mtr<tm1Lcb>/Mtr<+> PMID:11158293
- Mat1a (methionine adenosyltransferase 1A): Mat1a<tm1Jmm>/Mat1a<tm1Jmm> PMID:11320206
- sar (sarcosinemia autosomal recessive): sar/sar PMID:1372986

Phenotype: increased circulating methionine level
increase in the amount per unit of blood of methionine, a sulfur-containing, essential amino acid found in peptide linkage in proteins
Identifier: MP:0030644
Synonyms: hypermethioninaemia; hypermethioninemia; methioninaemia; methioninemia
Parent terms: is a increased circulating amino acid level; is a increased methionine level; is a abnormal circulating methionine level
